Relations of Homo sapiens DNAAF2 in curated interaction databases, through Pathway Commons

DNAAF2 interacts with AIP (IntAct/BioGRID) [PMID 25036637]; ALOXE3 (IntAct/BioGRID) [PMID 28514442, 33961781]; ALS2 (IntAct/BioGRID) [PMID 26186194, 28514442, 33961781]; AMPH (BioGRID) [PMID 26186194, 33961781]; ANK2 (IntAct/BioGRID) [PMID 26186194, 28514442, 33961781]; APP (BioGRID) [PMID 21832049]; ARL8B (IntAct/BioGRID) [PMID 26186194, 28514442]; ATP2B2 (BioGRID) [PMID 26186194]; ATP4A (IntAct/BioGRID) [PMID 26186194, 28514442, 33961781]; ATP6V1C1 (IntAct/BioGRID) [PMID 28514442]; CACNA2D1 (BioGRID) [PMID 26186194]; CALB2 (IntAct/BioGRID) [PMID 26186194, 28514442, 33961781]; CALM1 (BioGRID) [PMID 27173435]; CALM2 (IntAct/BioGRID) [PMID 27173435]; CALM3 (BioGRID) [PMID 27173435]; CAMK2A (IntAct/BioGRID) [PMID 26186194, 28514442, 33961781]; CAMK2B (IntAct/BioGRID) [PMID 26186194, 28514442, 33961781]; CAMKV (IntAct/BioGRID) [PMID 26186194, 28514442, 33961781]; CDH13 (IntAct/BioGRID) [PMID 26186194, 28514442, 33961781]; CNTN1 (IntAct/BioGRID) [PMID 26186194, 28514442, 33961781]; CORO1A (BioGRID) [PMID 33961781]; CPSF3 (IntAct/BioGRID) [PMID 24981860]; CRMP1 (IntAct/BioGRID) [PMID 26186194, 28514442, 33961781]; CSNK2A2 (BioGRID) [PMID 35271311]; CSTF2 (BioGRID) [PMID 24981860].
DNAAF2 interacts with CUL3 (BioGRID) [PMID 35563538]; CYRIB (IntAct/BioGRID) [PMID 26186194, 28514442]; DCLK1 (IntAct/BioGRID) [PMID 26186194, 28514442, 33961781]; DCX (IntAct/BioGRID) [PMID 28514442, 33961781]; DDX39A (BioGRID) [PMID 32393512]; DEFA5 (IntAct/BioGRID) [PMID 28514442, 33961781]; DNAAF10 (IntAct/BioGRID) [PMID 27173435]; DNAAF4 (IntAct/BioGRID) [PMID 27173435]; DNM1 (IntAct/BioGRID) [PMID 26186194, 28514442, 33961781]; DNM1L (IntAct/BioGRID) [PMID 26186194, 28514442, 33961781]; DNM3 (BioGRID) [PMID 26186194]; DPP6 (IntAct/BioGRID) [PMID 26186194, 28514442, 33961781]; DPYSL2 (IntAct/BioGRID) [PMID 26186194, 28514442, 33961781]; DPYSL3 (IntAct/BioGRID) [PMID 26186194, 28514442, 33961781]; DPYSL4 (BioGRID) [PMID 26186194]; DPYSL5 (IntAct/BioGRID) [PMID 26186194, 28514442, 33961781]; EGLN3 (BioGRID) [PMID 26972000]; EPB41L1 (IntAct/BioGRID) [PMID 26186194, 28514442]; GNAO1 (IntAct/BioGRID) [PMID 26186194, 28514442, 33961781]; GNAQ (IntAct/BioGRID) [PMID 26186194, 28514442]; GNG2 (IntAct/BioGRID) [PMID 26186194, 28514442, 33961781]; GPM6A (IntAct/BioGRID) [PMID 26186194, 28514442, 33961781]; GPM6B (BioGRID) [PMID 26186194]; GRIA2 (IntAct/BioGRID) [PMID 26186194, 28514442, 33961781]; H2BC13 (IntAct/BioGRID) [PMID 26186194, 28514442, 33961781].
DNAAF2 interacts with H2BC21 (IntAct/BioGRID) [PMID 30021884]; HMGB1 (IntAct/BioGRID) [PMID 31694235]; HMGCS1 (BioGRID) [PMID 19953087]; HPCA (IntAct/BioGRID) [PMID 26186194, 28514442, 33961781]; HPCAL4 (IntAct/BioGRID) [PMID 26186194, 28514442, 33961781]; KLHDC2 (IntAct/BioGRID) [PMID 28514442, 33961781]; L1CAM (IntAct/BioGRID) [PMID 26186194, 28514442, 33961781]; LASP1 (IntAct/BioGRID) [PMID 26186194, 28514442, 33961781]; LCN9 (BioGRID) [PMID 33961781]; LMO1 (BioGRID) [PMID 33961781]; LMO3 (BioGRID) [PMID 33961781]; LSAMP (IntAct/BioGRID) [PMID 26186194, 28514442, 33961781]; MACROH2A2 (IntAct/BioGRID) [PMID 26186194, 28514442, 33961781]; MAPRE2 (IntAct/BioGRID) [PMID 26186194, 28514442, 33961781]; MAPT (IntAct/BioGRID) [PMID 26186194, 28514442, 33961781]; MEMO1 (IntAct/BioGRID) [PMID 26186194, 28514442, 33961781]; NAPB (IntAct/BioGRID) [PMID 26186194, 28514442, 33961781]; NCALD (IntAct/BioGRID) [PMID 26186194, 28514442, 33961781]; NCAM1 (IntAct/BioGRID) [PMID 26186194, 28514442]; NDRG4 (IntAct/BioGRID) [PMID 26186194, 28514442, 33961781]; NEK4 (IntAct/BioGRID) [PMID 25798074]; NFATC1 (IntAct/BioGRID) [PMID 28514442, 33961781]; PFN1 (BioGRID) [PMID 34079125]; PHYHIPL (IntAct/BioGRID) [PMID 28514442, 33961781]; PIN1 (BioGRID) [PMID 33961781].
DNAAF2 interacts with PLXNA4 (IntAct/BioGRID) [PMID 26186194, 28514442]; POC1A (IntAct/BioGRID) [PMID 26638075]; POU5F1 (BioGRID) [PMID 26687479]; PRPF38A (IntAct/BioGRID) [PMID 27173435]; RAB2A (BioGRID) [PMID 26186194]; RAB3A (IntAct/BioGRID) [PMID 26186194, 28514442, 33961781]; RAB5A (BioGRID) [PMID 26186194]; RAB6A (BioGRID) [PMID 26186194]; RAB6B (IntAct/BioGRID) [PMID 26186194, 28514442, 33961781]; SEPTIN3 (IntAct/BioGRID) [PMID 28514442, 33961781]; SFXN3 (BioGRID) [PMID 26186194, 33961781]; SNAP25 (IntAct/BioGRID) [PMID 26186194, 28514442, 33961781]; SNAP91 (IntAct/BioGRID) [PMID 26186194, 28514442, 33961781]; SNCA (IntAct/BioGRID) [PMID 26186194, 28514442, 33961781]; SNCB (IntAct/BioGRID) [PMID 26186194, 28514442, 33961781]; SQSTM1 (BioGRID) [PMID 34079125]; STX1A (IntAct/BioGRID) [PMID 26186194, 28514442, 33961781]; STX1B (IntAct/BioGRID) [PMID 26186194, 28514442, 33961781]; STXBP1 (IntAct/BioGRID) [PMID 26186194, 28514442, 33961781]; SYMPK (BioGRID) [PMID 24981860]; SYN1 (IntAct/BioGRID) [PMID 26186194, 28514442, 33961781]; SYN2 (IntAct/BioGRID) [PMID 26186194, 28514442, 33961781]; SYP (BioGRID) [PMID 26186194]; SYT1 (IntAct/BioGRID) [PMID 26186194, 28514442, 33961781]; UBE3D (IntAct/BioGRID) [PMID 24981860, 27173435, 28514442, 33961781].
DNAAF2 interacts with VSNL1 (IntAct/BioGRID) [PMID 26186194, 28514442, 33961781].
DNAAF2 is in a complex with DNAAF5 (CORUM) [PMID 29358401]; RUVBL1 (IntAct) [PMID 14681455, 29844425]; RUVBL2 (IntAct) [PMID 14681455, 29844425]; SPAG1 (IntAct/CORUM) [PMID 14681455, 29358401, 29844425].